microRNA set: Elk1
Species: Mus musculus
Database: miEAA, TransmiR Transcription factors precursor

microRNAs (3):
- mmu-mir-6976
- mmu-mir-101c
- mmu-mir-6236
